microRNA set: SLC25A44
Species: Homo sapiens
Database: miEAA, miRTarBase mature

microRNAs (66):
hsa-miR-106a-5p, hsa-miR-106b-5p, hsa-miR-1226-5p, hsa-miR-1252-5p, hsa-miR-1262, hsa-miR-1264, hsa-miR-1286, hsa-miR-150-5p, hsa-miR-17-5p, hsa-miR-203b-5p, hsa-miR-20a-5p, hsa-miR-20b-5p, hsa-miR-2116-3p, hsa-miR-26b-5p, hsa-miR-27a-3p, hsa-miR-27b-3p, hsa-miR-3126-5p, hsa-miR-3164, hsa-miR-3202, hsa-miR-328-3p, hsa-miR-4476, hsa-miR-4510, hsa-miR-4539, hsa-miR-4701-3p, hsa-miR-4713-5p,
hsa-miR-4722-5p, hsa-miR-4762-3p, hsa-miR-4774-5p, hsa-miR-513a-5p, hsa-miR-519a-3p, hsa-miR-519b-3p, hsa-miR-519c-3p, hsa-miR-519d-3p, hsa-miR-520g-3p, hsa-miR-520h, hsa-miR-526b-3p, hsa-miR-526b-5p, hsa-miR-532-3p, hsa-miR-548b-3p, hsa-miR-548l, hsa-miR-548n, hsa-miR-5681b, hsa-miR-5683, hsa-miR-6127, hsa-miR-6129, hsa-miR-6130, hsa-miR-6133, hsa-miR-629-3p, hsa-miR-6499-3p, hsa-miR-651-3p,
hsa-miR-6718-5p, hsa-miR-6734-5p, hsa-miR-6736-5p, hsa-miR-6741-5p, hsa-miR-6760-5p, hsa-miR-6820-3p, hsa-miR-6834-5p, hsa-miR-6867-3p, hsa-miR-6875-5p, hsa-miR-6876-5p, hsa-miR-7-5p, hsa-miR-7515, hsa-miR-8485, hsa-miR-873-5p, hsa-miR-92a-3p, hsa-miR-93-5p
